Organism: Homo sapiens
Source: Enrichr library Orphanet Augmented 2021
Set type: genes associated with a disease
Resource: http://www.orphadata.org/

Genes (101):
- ABCA6 (ATP binding cassette subfamily A member 6)
- ABCA9 (ATP binding cassette subfamily A member 9)
- ABCC6 (ATP binding cassette subfamily C member 6)
- ABCC9 (ATP binding cassette subfamily C member 9)
- ABRA (actin binding Rho activating protein)
- ACACB (acetyl-CoA carboxylase beta)
- ACAD10 (acyl-CoA dehydrogenase family member 10)
- ACADSB (acyl-CoA dehydrogenase short/branched chain)
- ACOT11 (acyl-CoA thioesterase 11)
- ACOX1 (acyl-CoA oxidase 1)
- ACSF3 (acyl-CoA synthetase family member 3)
- ADH4 (alcohol dehydrogenase 4 (class II), pi polypeptide)
- ADHFE1 (alcohol dehydrogenase iron containing 1)
- ADRA1A (adrenoceptor alpha 1A)
- ALDH6A1 (aldehyde dehydrogenase 6 family member A1)
- AMT (aminomethyltransferase)
- AMY2B (amylase alpha 2B)
- APOBEC2 (apolipoprotein B mRNA editing enzyme catalytic subunit 2)
- AQP7 (aquaporin 7)
- ASPA (aspartoacylase)
- ATP9B (ATPase phospholipid transporting 9B)
- BCO2 (beta-carotene oxygenase 2)
- C14orf180 (chromosome 14 open reading frame 180)
- CAPN3 (calpain 3)
- CBX7 (chromobox 7)
- CCDC125 (coiled-coil domain containing 125)
- CFLAR (CASP8 and FADD like apoptosis regulator)
- CKMT2 (creatine kinase, mitochondrial 2)
- COQ8A (coenzyme Q8A)
- COX6A2 (cytochrome c oxidase subunit 6A2)
- CPEB3 (cytoplasmic polyadenylation element binding protein 3)
- CPT2 (carnitine palmitoyltransferase 2)
- CRY2 (cryptochrome circadian regulator 2)
- CYP3A5 (cytochrome P450 family 3 subfamily A member 5)
- CYP4A11 (cytochrome P450 family 4 subfamily A member 11)
- CYP4V2 (cytochrome P450 family 4 subfamily V member 2)
- DAPK2 (death associated protein kinase 2)
- DGLUCY (D-glutamate cyclase)
- ECHDC2 (enoyl-CoA hydratase domain containing 2)
- FAM228B (family with sequence similarity 228 member B)
- FBXO40 (F-box protein 40)
- FGGY (FGGY carbohydrate kinase domain containing)
- FMO5 (flavin containing dimethylaniline monoxygenase 5)
- FRK (fyn related Src family tyrosine kinase)
- FRY (FRY microtubule binding protein)
- GTF2IRD2 (GTF2I repeat domain containing 2)
- GTF2IRD2B (GTF2I repeat domain containing 2B)
- HAGH (hydroxyacylglutathione hydrolase)
- HJV (hemojuvelin BMP co-receptor)
- INMT (indolethylamine N-methyltransferase)
- ITIH4 (inter-alpha-trypsin inhibitor heavy chain 4)
- KCNB1 (potassium voltage-gated channel subfamily B member 1)
- KLRD1 (killer cell lectin like receptor D1)
- LONP2 (lon peptidase 2, peroxisomal)
- LRRC2 (leucine rich repeat containing 2)
- MAN1C1 (mannosidase alpha class 1C member 1)
- MKRN5P (makorin ring finger protein 5, pseudogene)
- MLIP (muscular LMNA interacting protein)
- MLYCD (malonyl-CoA decarboxylase)
- MPV17L (MPV17 mitochondrial inner membrane protein like)
- MROH7 (maestro heat like repeat family member 7)
- MYH11 (myosin heavy chain 11)
- MYH7B (myosin heavy chain 7B)
- MYLK3 (myosin light chain kinase 3)
- MYO15B (myosin XVB)
- MYOM1 (myomesin 1)
- N4BP2L2 (NEDD4 binding protein 2 like 2)
- NPY6RP (neuropeptide Y receptor Y6, pseudogene)
- NRDE2 (NRDE-2, necessary for RNA interference, domain containing)
- PARP15 (poly(ADP-ribose) polymerase family member 15)
- PCBD2 (pterin-4 alpha-carbinolamine dehydratase 2)
- PGPEP1 (pyroglutamyl-peptidase I)
- PHYKPL (5-phosphohydroxy-L-lysine phospho-lyase)
- PIK3R1 (phosphoinositide-3-kinase regulatory subunit 1)
- PLIN4 (perilipin 4)
- PLIN5 (perilipin 5)
- PPARA (peroxisome proliferator activated receptor alpha)
- PPP1R12B (protein phosphatase 1 regulatory subunit 12B)
- PYGM (glycogen phosphorylase, muscle associated)
- PZP (PZP alpha-2-macroglobulin like)
- RALGAPA2 (Ral GTPase activating protein catalytic subunit alpha 2)
- RDH16 (retinol dehydrogenase 16)
- RORC (RAR related orphan receptor C)
- SCAND2P (SCAN domain containing 2 pseudogene)
- SIRT5 (sirtuin 5)
- SULT1B1 (sulfotransferase family 1B member 1)
- TOGARAM2 (TOG array regulator of axonemal microtubules 2)
- TRAPPC12 (trafficking protein particle complex subunit 12)
- TTN (titin)
- UBAP1L (ubiquitin associated protein 1 like)
- UPB1 (beta-ureidopropionase 1)
- ZBTB16 (zinc finger and BTB domain containing 16)
- ZC3H6 (zinc finger CCCH-type containing 6)
- ZMAT1 (zinc finger matrin-type 1)
- ZNF44 (zinc finger protein 44)
- ZNF493 (zinc finger protein 493)
- ZNF506 (zinc finger protein 506)
- ZNF554 (zinc finger protein 554)
- ZNF641 (zinc finger protein 641)
- ZNF652 (zinc finger protein 652)
- ZNF814 (zinc finger protein 814)

Gene list: Malonic aciduria ORPHA:943
